Organism: Homo sapiens
Source: GTRD 20.06 (part 6 of 8)
Method: at least one ChIP-seq meta-cluster of the factor in the promoter, -1000 to +100 bp from the transcription start site

Bound genes, continued:
LOC124907978, LOC124907998, LOC124908064, LOC124909376, LOC127814295, LOC283299, LOC284788, LOC284798, LOC339666, LOC388282, LOC389199, LOC389602, LOC390332, LOC392196, LOC400622, LOC441239, LOC613206, LOC646012, LOC646548, LOC729732, LOC730098, LOC730338, LOC730668, LOC93429, LOH12CR2,
LONP1, LONP2, LONRF1, LONRF3, LOX, LOXHD1, LOXL1, LOXL1-AS1, LOXL2, LOXL2-AS1, LOXL3, LOXL4, LPAR1, LPAR2, LPAR3, LPAR5, LPCAT1, LPCAT2, LPCAT3, LPCAT4, LPGAT1, LPGAT1-AS1, LPIN1, LPIN2, LPIN3,
LPO, LPP, LPP-AS2, LPXN, LRAT, LRATD1, LRATD2, LRBA, LRCH1, LRCH3, LRCH4, LRCOL1, LRFN2, LRFN3, LRFN4, LRFN5, LRG1, LRIF1, LRIG1, LRIG2, LRIG2-DT, LRIG3, LRIG3-DT, LRMDA, LRP1,
LRP10, LRP11, LRP11-AS1, LRP12, LRP1B, LRP2, LRP2BP, LRP2BP-AS1, LRP3, LRP4-AS1, LRP5, LRP5L, LRP6, LRP8, LRPAP1, LRPPRC, LRR1, LRRC1, LRRC14, LRRC14B, LRRC15, LRRC2, LRRC2-AS1, LRRC20, LRRC23,
LRRC24, LRRC26, LRRC27, LRRC28, LRRC3, LRRC3-DT, LRRC31, LRRC32, LRRC32-AS1, LRRC34, LRRC36, LRRC37A11P, LRRC37A3, LRRC37A5P, LRRC37A6P, LRRC37B, LRRC38, LRRC4, LRRC40, LRRC41, LRRC42, LRRC43, LRRC45, LRRC46, LRRC47,
LRRC49, LRRC4C, LRRC51, LRRC56, LRRC57, LRRC58, LRRC59, LRRC63, LRRC7, LRRC71, LRRC73, LRRC74A, LRRC74B, LRRC75A, LRRC75B, LRRC78P, LRRC8A, LRRC8B, LRRC8C, LRRC8C-DT, LRRC8D, LRRC8E, LRRCC1, LRRD1, LRRFIP1,
LRRFIP2, LRRIQ1, LRRIQ3, LRRK1, LRRK2, LRRN1, LRRN2, LRRN4, LRRN4CL, LRRTM3, LRSAM1, LRWD1, LSAMP, LSG1, LSM1, LSM11, LSM12, LSM14A, LSM14B, LSM2, LSM3, LSM4, LSM5, LSM7, LSM8,
LSMEM1, LSP1, LSR, LSS, LST1, LTA, LTA4H, LTAP1, LTB4R, LTB4R2, LTBP1, LTBP2, LTBP3, LTBP4, LTBR, LTC4S, LTF, LTK, LTN1, LTO1, LTV1, LTV1P1, LUARIS, LUC7L, LUC7L2,
LUC7L3, LUCAT1, LUM, LURAP1, LURAP1L, LURAP1L-AS1, LUZP1, LUZP2, LXN, LY6D, LY6E, LY6G5B, LY6G5C, LY6G6C, LY6H, LY6K, LY6L, LY6S-AS1, LY75, LY75-CD302, LY9, LY96, LYAR, LYL1, LYN,
LYNX1, LYPD1, LYPD2, LYPD3, LYPD4, LYPD5, LYPD6, LYPD6B, LYPLA1, LYPLA2, LYPLAL1, LYPLAL1-DT, LYRM1, LYRM2, LYRM4, LYRM7, LYRM9, LYSET, LYSMD1, LYSMD2, LYSMD3, LYSMD4, LYST, LYZ, LYZL6,
LZIC, LZTFL1, LZTR1, LZTS2, LZTS3, M1AP, M6PR, MAB21L3, MAB21L4, MACC1, MACF1, MACIR, MACO1, MACROD1, MACROD2, MACROH2A1, MACROH2A2, MAD1L1, MAD2L1, MAD2L1BP, MAD2L2, MADCAM1, MADD, MAEA, MAF,
MAF1, MAFA, MAFB, MAFF, MAFG, MAFK, MAFTRR, MAG, MAGED1, MAGED2, MAGEE1, MAGEF1, MAGEH1, MAGI1, MAGI1-AS1, MAGI2, MAGI2-AS3, MAGI3, MAGIX, MAGOH, MAGOH-DT, MAGOHB, MAGT1, MAHAC, MAIP1,
MAK, MAK16, MAL, MAL2, MALAT1, MALL, MALSU1, MALT1, MALT1-AS1, MAMDC2-AS1, MAMDC4, MAML1, MAML2, MAML3, MAMLD1, MAMSTR, MAN1A1, MAN1A2, MAN1B1, MAN1B1-DT, MAN1C1, MAN2A1, MAN2A2, MAN2B1, MAN2B2,
MAN2C1, MANBA, MANBAL, MANCR, MANEA, MANEA-DT, MANEAL, MANF, MANSC1, MAOA, MAOB, MAP1A, MAP1B, MAP1LC3A, MAP1LC3B, MAP1S, MAP2, MAP2K1, MAP2K2, MAP2K3, MAP2K4, MAP2K5, MAP2K5-DT, MAP2K6, MAP2K7,
MAP3K1, MAP3K10, MAP3K11, MAP3K12, MAP3K13, MAP3K14, MAP3K15, MAP3K2, MAP3K2-DT, MAP3K20, MAP3K20-AS1, MAP3K21, MAP3K3, MAP3K4, MAP3K4-AS1, MAP3K5, MAP3K6, MAP3K7, MAP3K7CL, MAP3K8, MAP3K9, MAP3K9-DT, MAP4, MAP4K1, MAP4K1-AS1,
MAP4K2, MAP4K3, MAP4K3-DT, MAP4K4, MAP4K5, MAP6, MAP6D1, MAP7, MAP7-AS1, MAP7D1, MAP7D3, MAP9, MAPDA, MAPK1, MAPK10, MAPK11, MAPK12, MAPK13, MAPK14, MAPK15, MAPK1IP1L, MAPK3, MAPK6, MAPK6-DT, MAPK7,
MAPK8, MAPK8IP1, MAPK8IP2, MAPK8IP3, MAPK9, MAPK9-DT, MAPKAP1, MAPKAPK2, MAPKAPK3, MAPKAPK5, MAPKAPK5-AS1, MAPKBP1, MAPRE1, MAPRE2, MAPT, MAPT-IT1, MARCHF1, MARCHF10, MARCHF10-DT, MARCHF2, MARCHF3, MARCHF4, MARCHF5, MARCHF6, MARCHF6-DT,
MARCHF7, MARCHF8, MARCHF9, MARCKS, MARCKSL1, MARF1, MARK1, MARK2, MARK2P19, MARK3, MARK4, MARS1, MARVELD1, MARVELD2, MARVELD3, MASP1, MASP2, MAST1, MAST2, MAST3, MAST4, MASTL, MAT1A, MAT2A, MAT2B,
MATCAP1, MATCAP2, MATK, MATN1, MATN1-AS1, MATN2, MATN3, MATN4, MATR3, MAU2, MAVS, MAX, MAZ, MB, MB21D2, MBD1, MBD2, MBD3, MBD3L1, MBD4, MBD5, MBD6, MBIP, MBL1P, MBLAC1,
MBLAC2, MBNL1, MBNL1-AS1, MBNL3, MBOAT1, MBOAT2, MBOAT7, MBP, MBTD1, MBTPS1, MBTPS2, MC1R, MC5R, MCAM, MCAT, MCC, MCCC1, MCCC2, MCEE, MCF2, MCF2L, MCF2L2, MCF2L2P1, MCFD2, MCIDAS,
MCL1, MCM10, MCM2, MCM3, MCM3AP, MCM3AP-AS1, MCM4, MCM5, MCM6, MCM7, MCM8, MCM8-AS1, MCM9, MCMBP, MCMDC2, MCOLN1, MCOLN2, MCOLN3, MCPH1, MCPH1-DT, MCRIP1, MCRIP2, MCRS1, MCTP1, MCTP2,
MCTS1, MCU, MCUB, MCUR1, MDC1, MDFI, MDFIC, MDGA1, MDH1, MDH1B, MDH2, MDK, MDM2, MDM4, MDN1, MDP1, MDS2, ME1, ME2, ME3, MEA1, MEAF6, MEAK7, MECOM, MECP2,
MECR, MED1, MED10, MED11, MED12, MED12L, MED13, MED13L, MED14, MED15, MED16, MED17, MED18, MED19, MED20, MED21, MED22, MED23, MED24, MED25, MED26, MED28, MED28-DT, MED29, MED30,
MED31, MED4, MED6, MED7, MED8, MED9, MEDAG, MEF2A, MEF2C, MEF2D, MEG3, MEGF10, MEGF11, MEGF6, MEGF8, MEGF9, MEI1, MEIG1, MEIKIN, MEIOB, MEIOC, MEIS1, MEIS1-AS2, MEIS2, MEIS3,
MELK, MELTF, MELTF-AS1, MEMO1, MEMO1P4, MEN1, MEOX2, MEPCE, MERTK, MESD, MESP1, MEST, MESTIT1, MET, METAP1, METAP1D, METAP2, Metazoa_SRP, METRN, METRNL, METTL1, METTL13, METTL14, METTL14-DT, METTL15,
METTL16, METTL17, METTL18, METTL21A, METTL22, METTL23, METTL25, METTL25B, METTL26, METTL27, METTL2A, METTL2B, METTL3, METTL4, METTL5, METTL6, METTL8, METTL9, MEX3A, MEX3B, MEX3C, MEX3D, MFAP1, MFAP2, MFAP3,
MFAP4, MFAP5, MFF, MFF-DT, MFGE8, MFN1, MFN2, MFNG, MFRP, MFSD1, MFSD11, MFSD12, MFSD2A, MFSD2B, MFSD6, MFSD6L, MFSD8, MGA, MGARP, MGAT1, MGAT2, MGAT3, MGAT4A, MGAT4B, MGAT5,
MGAT5B, MGC12916, MGC16275, MGLL, MGME1, MGMT, MGP, MGRN1, MGST1, MGST2, MGST3, MHENCR, MIA2, MIA2-AS1, MIA3, MIAT, MIATNB, MIB1, MIB2, MICA, MICA-AS1, MICAL1, MICAL2, MICAL3, MICALL1,
MICALL2, MICB, MICOS10, MICOS10-DT, MICOS13, MICU1, MICU2, MICU3, MID1, MID1IP1, MID2, MIDEAS, MIDEAS-AS1, MIDN, MIEF1, MIEF2, MIEN1, MIER1, MIER2, MIER3, MIF, MIF4GD, MIF4GD-DT, MIGA1, MIGA2,
MIIP, MILIP, MIMS1, MIMS2, MINAR1, MINCR, MINDY1, MINDY2, MINDY2-DT, MINDY3, MINDY4, MINK1, MINPP1, MIOS, MIP, MIPEP, MIPEPP3, MIPOL1, MIR100HG, MIR107, MIR1180, MIR1200, MIR1205, MIR1208, MIR1224,
MIR1226, MIR1228, MIR1229, MIR124-1HG, MIR124-2HG, MIR124-3, MIR1249, MIR1250, MIR1258, MIR125A, MIR125B1, MIR126, MIR1260B, MIR1269B, MIR1284, MIR1289-1, MIR1293, MIR1294, MIR1302-3, MIR130AHG, MIR132, MIR135B, MIR137HG, MIR139, MIR141,
MIR146B, MIR1470, MIR148B, MIR150, MIR152, MIR153-1, MIR1537, MIR1538, MIR155HG, MIR17HG, MIR181A2HG, MIR182, MIR183, MIR185, MIR191, MIR1915, MIR1915HG, MIR193A, MIR193B, MIR193BHG, MIR194-2HG, MIR1976, MIR199A1, MIR199A2, MIR199B,
MIR200A, MIR200B, MIR200C, MIR200CHG, MIR203A, MIR203B, MIR205HG, MIR210, MIR210HG, MIR2113HG, MIR212, MIR219A1, MIR219A2HG, MIR2276, MIR22HG, MIR23A, MIR27A, MIR298, MIR301B, MIR302A, MIR302C, MIR302CHG, MIR302D, MIR3065, MIR30A,
MIR3124, MIR3139, MIR3141, MIR3142HG, MIR3143, MIR3146, MIR3147, MIR3150A, MIR3150BHG, MIR3153, MIR3154, MIR3155A, MIR3160-1, MIR3165, MIR3166, MIR3170, MIR3178, MIR3180-4, MIR3180-5, MIR3181, MIR3182, MIR3188, MIR3189, MIR3190, MIR3193,
MIR3194, MIR3195, MIR3196, MIR3197, MIR3199-1, MIR3199-2, MIR31HG, MIR32, MIR3202-1, MIR320A, MIR320C1, MIR324, MIR326, MIR33B, MIR345, MIR34AHG, MIR34B, MIR34C, MIR3609, MIR3613, MIR3619, MIR3621, MIR3646, MIR3649, MIR3659,
MIR3659HG, MIR365BHG, MIR3663, MIR367, MIR3678, MIR3681HG, MIR3683, MIR3684, MIR3691, MIR372, MIR373, MIR375, MIR378A, MIR378B, MIR378D2HG, MIR378H, MIR378J, MIR3912, MIR3913-1, MIR3922, MIR3928, MIR3935, MIR3936, MIR3936HG, MIR3939,
MIR3945HG, MIR3973, MIR425, MIR4258, MIR4259, MIR4261, MIR4276, MIR4279, MIR4284, MIR4285, MIR4289, MIR429, MIR4297, MIR4309, MIR4310, MIR4311, MIR4314, MIR4316, MIR4322, MIR4323, MIR4425, MIR4430, MIR4432HG, MIR4435-2HG, MIR4441,
MIR4449, MIR4453HG, MIR4458HG, MIR4462, MIR4470, MIR4479, MIR4481, MIR4482, MIR4487, MIR4491, MIR4492, MIR449C, MIR4500HG, MIR4503, MIR4505, MIR4512, MIR4513, MIR4514, MIR4515, MIR4519, MIR4520-2, MIR4521, MIR4522, MIR4525, MIR4526,
MIR4530, MIR4531, MIR4536-1, MIR4632, MIR4634, MIR4638, MIR4641, MIR4645, MIR4648, MIR4656, MIR4663, MIR4664, MIR4665, MIR4669, MIR4671, MIR4672, MIR4673, MIR4674, MIR4686, MIR4690, MIR4692, MIR4696, MIR4701, MIR4710, MIR4715,
MIR4717, MIR4725, MIR4726, MIR4727, MIR4733, MIR4733HG, MIR4734, MIR4736, MIR4739, MIR4754, MIR4757, MIR4767, MIR4776-2, MIR4780, MIR4783, MIR4795, MIR4999, MIR508, MIR5087, MIR5091, MIR5093, MIR5188, MIR5191, MIR521-1, MIR543,
MIR548AG2, MIR548AL, MIR548AU, MIR548AW, MIR548C, MIR548F2, MIR548H1, MIR548I1, MIR548Q, MIR548S, MIR549A, MIR550B1, MIR551A, MIR5587, MIR5588, MIR5684, MIR5689HG, MIR5691, MIR5692A2, MIR5694, MIR5695, MIR5696, MIR5699, MIR5700, MIR5707,
MIR5708, MIR574, MIR575, MIR583, MIR583HG, MIR584, MIR587, MIR593, MIR596, MIR600HG, MIR6068, MIR6070, MIR6080, MIR6081, MIR6089, MIR6090, MIR6126, MIR615, MIR616, MIR6165, MIR618, MIR635, MIR638, MIR642A, MIR6504,
MIR6508, MIR6509, MIR6512, MIR657, MIR661, MIR662, MIR663B, MIR670HG, MIR6719, MIR6726, MIR6731, MIR6736, MIR6737, MIR6744, MIR6745, MIR6749, MIR6753, MIR6754, MIR676, MIR6762, MIR6763, MIR6766, MIR6775, MIR6776, MIR6777,
MIR6779, MIR6781, MIR6782, MIR6786, MIR6790, MIR6792, MIR6799, MIR6802, MIR6807, MIR6811, MIR6813, MIR6815, MIR6819, MIR6821, MIR6825, MIR6829, MIR6835, MIR6853, MIR6860, MIR6864, MIR6865, MIR6876, MIR6879, MIR6880, MIR6882,
MIR6893, MIR7-3, MIR7-3HG, MIR7106, MIR7111, MIR7153, MIR7155, MIR7160, MIR759, MIR760, MIR762, MIR762HG, MIR770, MIR7845, MIR7848, MIR7854, MIR7974, MIR8059, MIR8077, MIR9-1, MIR9-1HG, MIR9-3HG, MIR933, MIR96, MIR99AHG,
MIR99B, MIRLET7A2, MIRLET7D, MIRLET7E, MIRLET7I, MIRLET7IHG, MIS12, MIS18A, MIS18BP1, MISFA, MISO1, MISP, MISP3, MITD1, MITF, MIX23, MKI67, MKKS, MKLN1, MKLN1-AS, MKNK1, MKNK1-AS1, MKNK2, MKRN1, MKRN2,
MKRN2OS, MKS1, MKX, MLC1, MLEC, MLF1, MLF1-DT, MLF2, MLH1, MLH3, MLKL, MLLT1, MLLT10, MLLT11, MLLT3, MLLT6, MLNR, MLPH, MLST8, MLX, MLXIP, MLYCD, MMAB, MMACHC, MMADHC,
MMADHC-DT, MMD, MME, MMEL1, MMP1, MMP11, MMP13, MMP14, MMP15, MMP16, MMP17, MMP19, MMP2, MMP24OS, MMP25, MMP26, MMP28, MMRN2, MMS19, MMS22L, MMUT, MN1, MNAT1, MND1, MNMIP1,
MNT, MNX1, MNX1-AS2, MOAP1, MOB1A, MOB1B, MOB2, MOB3A, MOB3B, MOB3C, MOB4, MOBP, MOCOS, MOCS1, MOCS2, MOCS2-DT, MOCS3, MOGAT2, MOGAT3, MOGS, MOK, MON1A, MON1B, MON2, MORC2,
MORC2-AS1, MORC3, MORC4, MORF4L1, MORF4L2, MORN1, MORN2, MORN3, MORN4, MORN5, MOSMO, MOSPD1, MOSPD2, MOSPD3, MOV10, MOV10L1, MOXD1, MPC1, MPC2, MPDU1, MPDU1-AS1, MPDZ, MPEG1, MPG, MPHOSPH10,
MPHOSPH10P1, MPHOSPH6, MPHOSPH8, MPHOSPH9, MPI, MPIG6B, MPL, MPLKIP, MPND, MPO, MPP1, MPP2, MPP3, MPP4, MPP7, MPPE1, MPPED2, MPRIP, MPST, MPV17, MPV17L, MPV17L2, MPZ, MPZL2, MPZL3,
MR1, MRAS, MRC2, MRE11, MREG, MRFAP1, MRFAP1L1, MRFAP1L2, MRGBP, MRGPRE, MRGPRF, MRGPRF-AS1, MRGPRG-AS1, MRGPRX7P, MRI1, MRLN, MRM1, MRM2, MRM3, MRNIP, MRNIP-DT, MROH1, MROH2A, MROH6, MROH7,
MROH7-TTC4, MROH8, MRPL1, MRPL10, MRPL11, MRPL12, MRPL13, MRPL14, MRPL15, MRPL16, MRPL17, MRPL18, MRPL19, MRPL2, MRPL20, MRPL20-AS1, MRPL21, MRPL22, MRPL24, MRPL27, MRPL28, MRPL3, MRPL30, MRPL32, MRPL33,
MRPL34, MRPL35, MRPL36, MRPL37, MRPL38, MRPL39, MRPL4, MRPL40, MRPL41, MRPL43, MRPL44, MRPL45, MRPL46, MRPL47, MRPL48, MRPL49, MRPL50, MRPL51, MRPL52, MRPL53, MRPL54, MRPL55, MRPL57, MRPL58, MRPL9,
MRPS10, MRPS11, MRPS12, MRPS14, MRPS15, MRPS16, MRPS17, MRPS18A, MRPS18B, MRPS18C, MRPS2, MRPS21P8, MRPS22, MRPS23, MRPS24, MRPS25, MRPS26, MRPS27, MRPS28, MRPS30, MRPS30-DT, MRPS31, MRPS31P1, MRPS31P5, MRPS33,
MRPS34, MRPS35, MRPS5, MRPS6, MRPS7, MRPS9, MRPS9-AS1, MRRF, MRS2, MRTFA, MRTFA-AS1, MRTFB, MRTO4, MS4A12, MS4A14, MS4A15, MSANTD1, MSANTD2, MSANTD2-AS1, MSANTD3, MSANTD4, MSC, MSC-AS1, MSH2, MSH3,
MSH5, MSH5-SAPCD1, MSH6, MSI1, MSI2, MSL1, MSL2, MSL3, MSL3P1, MSLN, MSLNL, MSMO1, MSMP, MSN, MSR1, MSRA, MSRB1, MSRB2, MSRB3, MST1, MST1L, MST1R, MSTO1, MSX1, MSX2,
MT-CO1, MT-ND1, MT-ND3, MT-ND4, MT-ND4L, MT-ND5, MT-ND6, MT-RNR1, MT-RNR2, MT-TA, MT-TC, MT-TE, MT-TF, MT-TG, MT-TH, MT-TI, MT-TL1, MT-TL2, MT-TN, MT-TP, MT-TQ, MT-TR, MT-TS2, MT-TT, MT-TV,
MT-TW, MT-TY, MT1A, MT1B, MT1E, MT1F, MT1G, MT1H, MT1M, MT1X, MT2A, MT3, MT4, MTA1, MTA1-DT, MTA2, MTA3, MTAP, MTARC1, MTARC2, MTATP6P24, MTATP6P26, MTBP, MTCH1, MTCH2,
MTCL1, MTCL2, MTCL3, MTCO1P12, MTCO2P20, MTCO2P7, MTCO3P12, MTCP1, MTDH, MTERF1, MTERF2, MTERF3, MTERF4, MTF1, MTF2, MTFMT, MTFP1, MTFR1, MTFR1L, MTFR2, MTG1, MTG2, MTHFD1, MTHFD1L, MTHFD1LP1,
MTHFD2, MTHFD2L, MTHFD2P3, MTHFR, MTHFS, MTHFSD, MTIF2, MTIF3, MTLN, MTM1, MTMR1, MTMR10, MTMR11, MTMR12, MTMR14, MTMR2, MTMR3, MTMR4, MTMR7, MTMR9, MTMR9LP, MTNAP1, MTND1P15, MTND1P9, MTND2P17,
MTND3P5, MTND4LP22, MTND4P9, MTND5P11, MTND6P12, MTND6P16, MTND6P21, MTO1, MTOR, MTPAP, MTPN, MTR, MTRES1, MTREX, MTRF1, MTRF1L, MTRFR, MTRR, MTSS1, MTSS2, MTTP, MTURN, MTUS1, MTUS1-DT, MTUS2,
MTX1, MTX2, MUC1, MUC12, MUC12-AS1, MUC15, MUC17, MUC20, MUC22, MUC3A, MUC4, MUC5AC, MUC5B, MUCL3, MUL1, MUS81, MUTYH, MVB12A, MVB12B, MVD, MVK, MVP, MX1, MX2, MXD1,
MXD3, MXD4, MXI1, MXRA5, MXRA7, MXRA8, MYADM, MYADML2, MYB, MYBBP1A, MYBL1, MYBL2, MYBPC1, MYBPC2, MYBPHL, MYC, MYCBP, MYCBP2, MYCBP2-AS1, MYCBPAP, MYCL, MYD88, MYDGF, MYEF2, MYEOV,
MYF5, MYG1, MYH10, MYH11, MYH3, MYH7B, MYH9, MYH9-DT, MYL11, MYL12-AS1, MYL12A, MYL12B, MYL2, MYL4, MYL5, MYL6, MYL6B, MYL6B-AS1, MYL7, MYL9, MYLIP, MYLK, MYMX, MYNN, MYO10,
MYO15A, MYO15B, MYO18A, MYO18B, MYO19, MYO1A, MYO1B, MYO1B-AS1, MYO1C, MYO1D, MYO1E, MYO1F, MYO1G, MYO1H, MYO3A, MYO5A, MYO5B, MYO5C, MYO6, MYO7A, MYO7B, MYO9A, MYO9B, MYOCD, MYOD1,
MYOF, MYOM1, MYOM2, MYOM3, MYORG, MYOZ3, MYPOP, MYRF, MYRF-AS1, MYRIP, MYSM1, MYZAP, MZB1, MZF1, MZT1, MZT2A, MZT2B, N4BP1, N4BP2, N4BP2L1, N4BP2L2, N4BP3, NAA10, NAA15, NAA16,
NAA20, NAA25, NAA30, NAA35, NAA38, NAA40, NAA50, NAA50P2, NAA60, NAA80, NAAA, NAALAD2, NAALADL1, NAALADL2, NAB1, NAB2, NABP1, NABP2, NACA, NACA3P, NACA4P, NACAD, NACC1, NACC2, NADK,
NADK2, NADSYN1, NAE1, NAF1, NAGA, NAGK, NAGLU, NAGPA, NAGPA-AS1, NAGS, NAIF1, NALCN, NALCN-AS1, NALT1, NAMPT, NAMPT-AS1, NANOG, NANOGP6, NANOS1, NANOS3, NANP, NANS, NAP1L1, NAP1L4, NAPA,
NAPB, NAPEPLD, NAPG, NAPRT, NARF, NARF-AS2, NARS1, NARS2, NASP, NAT10, NAT14, NAT16, NAT9, NATD1, NAV1, NAV2, NAV3, NAXD, NAXD-AS1, NAXE, NBAS, NBDY, NBEA, NBEAL1, NBEAL2,
NBN, NBPF1, NBPF11, NBPF12, NBPF14, NBPF15, NBPF19, NBPF25P, NBPF26, NBPF3, NBPF9, NBR1, NBR2, NCALD, NCAM1, NCAM1-AS2, NCAM2, NCAPD2, NCAPD3, NCAPG, NCAPG2, NCAPH, NCAPH2, NCBP1, NCBP2,
NCBP2AS2, NCBP2L, NCBP3, NCDN, NCEH1, NCF2, NCF4, NCF4-AS1, NCK1, NCK1-DT, NCK2, NCKAP1, NCKAP5-AS2, NCKAP5L, NCKIPSD, NCLN, NCOA1, NCOA2, NCOA3, NCOA4, NCOA5, NCOA6, NCOA7, NCOR1, NCOR2,
NCR3LG1, NCS1, NCSTN, NDC1, NDC80, NDE1, NDEL1, NDFIP1, NDFIP2, NDFIP2-AS1, NDNF, NDOR1, NDRG1, NDRG2, NDRG3, NDRG4, NDST1, NDST2, NDST3, NDUFA10, NDUFA11, NDUFA12, NDUFA13, NDUFA2, NDUFA3,
NDUFA5, NDUFA6, NDUFA6-DT, NDUFA7, NDUFA8, NDUFA9, NDUFAB1, NDUFAF1, NDUFAF2, NDUFAF3, NDUFAF4, NDUFAF5, NDUFAF6, NDUFAF7, NDUFAF8, NDUFB1, NDUFB10, NDUFB11, NDUFB2, NDUFB2-AS1, NDUFB3, NDUFB4, NDUFB5, NDUFB6, NDUFB7,
NDUFB8, NDUFB9, NDUFC1, NDUFC2, NDUFC2-KCTD14, NDUFS1, NDUFS2, NDUFS3, NDUFS4, NDUFS5, NDUFS6, NDUFS7, NDUFS8, NDUFV1, NDUFV1-DT, NDUFV2, NDUFV2-AS1, NDUFV3, NEAT1, NEBL, NECAB1, NECAB2, NECAB3, NECAP1, NECAP2,
NECTIN1, NECTIN2, NECTIN2P1, NECTIN3, NECTIN4, NEDD1, NEDD4, NEDD4L, NEDD8, NEDD8-MDP1, NEDD9, NEFH, NEFL, NEFM, NEGR1, NEIL1, NEIL2, NEIL3, NEK1, NEK10, NEK11, NEK2, NEK2-DT, NEK3, NEK4,
NEK5, NEK6, NEK7, NEK8, NEK9, NELFA, NELFB, NELFCD, NELFE, NEMF, NEMP1, NEMP2, NEMP2-DT, NENF, NEO1, NES, NET1, NETO1, NETO2, NEU1, NEU2, NEU3, NEURL1, NEURL1B, NEURL2,
NEURL3, NEURL4, NEUROD1, NEUROD2, NEUROD4, NEUROG1, NEUROG3, NEXMIF, NEXN, NF1, NF2, NFASC, NFAT5, NFATC1, NFATC2, NFATC2IP, NFATC3, NFATC4, NFE2, NFE2L1, NFE2L1-DT, NFE2L2, NFE2L3, NFIA, NFIA-AS2,
NFIB, NFIC, NFIL3, NFIX, NFKB1, NFKB2, NFKBIA, NFKBIB, NFKBID, NFKBIE, NFKBIL1, NFKBIZ, NFRKB, NFS1, NFU1, NFX1, NFXL1, NFYA, NFYB, NFYC, NGB, NGDN, NGEF, NGF, NGFR,
NGLY1, NGRN, NHEJ1, NHERF1, NHERF2, NHLRC1, NHLRC2, NHLRC3, NHLRC4, NHP2, NHS, NHSL1, NHSL3, NIBAN2, NIBAN3, NICN1, NICOL1, NID1, NID2, NIF3L1, NIFK, NIFK-AS1, NIFKP7, NIM1K, NIN,
NINJ1, NINJ2, NINJ2-AS1, NINL, NIP7, NIPA1, NIPA2, NIPAL1, NIPAL2, NIPAL3, NIPAL4, NIPBL, NIPSNAP1, NIPSNAP2, NIPSNAP3A, NIPSNAP3B, NISCH, NIT1, NIT2, NKAIN1, NKAIN2, NKAIN4, NKAP, NKAPD1, NKAPL,
NKAPP1, NKD1, NKD2, NKILA, NKIRAS1, NKIRAS2, NKPD1, NKTR, NKX2-1, NKX2-5, NKX2-6, NKX2-8, NKX3-1, NKX3-2, NKX6-1, NKX6-2, NKX6-3, NLE1, NLGN1, NLGN2, NLK, NLN, NLRC5, NLRP1, NLRP10,
NLRP12, NLRP14, NLRP7, NLRX1, NMBR, NMD3, NME1, NME1-NME2, NME2, NME3, NME4, NME6, NME7, NME9, NMI, NMNAT1, NMNAT2, NMNAT3, NMRAL1, NMRAL2P, NMRK1, NMRK2, NMT1, NMT2, NMU,
NMUR1, NNMT, NNT, NOA1, NOAZFP, NOB1, NOBOX, NOC2L, NOC2LP1, NOC3L, NOC4L, NOCT, NOD1, NOD2, NODAL, NOG, NOL10, NOL11, NOL12, NOL3, NOL4L, NOL4L-DT, NOL6, NOL7, NOL8,
NOL9, NOLC1, NOM1, NOMO3, NONO, NOP10, NOP14, NOP16, NOP2, NOP53, NOP56, NOP58, NOP9, NOPCHAP1, NORAD, NOS1AP, NOS3, NOSIP, NOTCH1, NOTCH2NLA, NOTCH3, NOTCH4, NOTUM, NOVA1, NOVA2,
NOX4, NOX5, NOXA1, NOXO1, NOXRED1, NPAS1, NPAS2, NPAS3, NPAT, NPB, NPBWR2, NPC1, NPC2, NPDC1, NPEPPS, NPEPPSP1, NPHP1, NPHP3, NPHP3-ACAD11, NPHP3-AS1, NPHP4, NPHS1, NPHS2, NPIPB2, NPIPB8,
NPL, NPLOC4, NPM1, NPM2, NPM3, NPNT, NPPB, NPPC, NPR1, NPR2, NPR3, NPRL2, NPRL3, NPSR1, NPTN, NPTN-IT1, NPTX1, NPTX2, NPTXR, NPW, NPY, NPY2R, NQO1, NQO1-DT, NQO2,
NQO2-AS1, NR0B1, NR1D1, NR1D2, NR1H2, NR1H3, NR1I2, NR1I3, NR2C1, NR2C2, NR2C2AP, NR2E1, NR2F1, NR2F1-AS1, NR2F2, NR2F2-AS1, NR2F6, NR3C1, NR3C2, NR4A1, NR4A2, NR4A3, NR5A1, NR5A2, NR6A1,
NRAD1, NRAS, NRAV, NRBF2, NRBP1, NRBP2, NRCAM, NRDC, NRDE2, NREP, NRF1, NRG1, NRG2, NRG4, NRGN, NRIP1, NRIP2, NRIP3, NRIP3-DT, NRL, NRM, NRN1, NRN1L, NRP1, NRP2,
NRROS, NRSN2, NRSN2-AS1, NRXN1, NRXN1-DT, NRXN2, NRXN3, NSA2, NSD1, NSD2, NSD3, NSDHL, NSF, NSFL1C, NSG1, NSG2, NSL1, NSMAF, NSMCE1, NSMCE1-DT, NSMCE2, NSMCE3, NSMCE4A, NSMF, NSRP1,
NSUN2, NSUN3, NSUN4, NSUN5, NSUN6, NSUN7, NT5C, NT5C1A, NT5C2, NT5C3A, NT5C3B, NT5DC1, NT5DC2, NT5DC3, NT5DC4, NT5E, NT5M, NTAN1, NTAN1P2, NTAN1P3, NTAQ1, NTF3, NTF4, NTHL1, NTM,
NTM-AS3, NTMT1, NTN1, NTN3, NTN4, NTNG1, NTNG2, NTPCR, NTRAS, NTRK1, NTRK2, NTSR1, NUAK1, NUAK2, NUB1, NUBP1, NUBP2, NUBPL, NUCB1, NUCB1-AS1, NUCB2, NUCKS1, NUCLEOLIN, NUDC, NUDCD1,
NUDCD2, NUDCD3, NUDT1, NUDT11, NUDT12, NUDT14, NUDT15, NUDT16, NUDT16-DT, NUDT16L1, NUDT16L2P, NUDT17, NUDT18, NUDT19, NUDT2, NUDT21, NUDT22, NUDT3, NUDT4, NUDT5, NUDT6, NUDT7, NUDT8, NUDT9, NUF2,
NUFIP1, NUFIP2, NUMA1, NUMA1-AS1, NUMBL, NUP107, NUP133, NUP153, NUP155, NUP160, NUP188, NUP205, NUP210, NUP214, NUP35, NUP37, NUP42, NUP43, NUP50, NUP50-DT, NUP54, NUP58, NUP62, NUP62CL, NUP85,
NUP88, NUP93, NUP93-DT, NUP98, NUPR1, NUPR2, NUS1, NUSAP1, NUTF2, NUTM1, NUTM2A-AS1, NVL, NWD1, NXF1, NXN, NXNL2, NXPE1, NXPE2, NXPE3, NXPH2, NXPH3, NXPH4, NXT1, NXT2, NYAP1,
NYNRIN, OAF, OARD1, OAS1, OAS2, OAS3, OASL, OASL2P, OAT, OAZ1, OAZ2, OAZ3, OBI1, OBSCN, OBSCN-AS1, OBSL1, OCA2, OCEL1, OCIAD1, OCIAD2, OCLN, OCRL, ODAD1, ODAD2, ODAD3,
ODAD4, ODC1, ODF2, ODF2L, ODR4, OFD1, OGA, OGDH, OGDHL, OGFOD1, OGFOD2, OGFOD3, OGFR, OGFR-AS1, OGFRL1, OGG1, OGT, OIP5, OLA1, OLAH, OLFM1, OLFM2, OLFML2A, OLFML2B, OLFML3,
OLIG1, OLIG3, OLMALINC, OMA1, OMP, ONECUT1, ONECUT2, OOEP, OOSP1P1, OPA1, OPA3, OPCML, OPHN1, OPLAH, OPN3, OPRL1, OPTC, OPTN, OR10AD1, OR10AE3P, OR10J6P, OR10S1, OR13A1, OR13E1P, OR1F1,
OR1X1P, OR1X5P, OR2H1, OR5BA1P, OR5BL1P, OR5C1, OR5H5P, OR5P3, OR5S1P, OR7E122P, OR7E14P, OR8T1P, OR9G3P, ORAI1, ORAI2, ORAI3, ORC1, ORC2, ORC3, ORC4, ORC5, ORC6, ORMDL1, ORMDL2, ORMDL3,
OS9, OSBP, OSBP2, OSBPL10, OSBPL11, OSBPL1A, OSBPL3, OSBPL5, OSBPL6, OSBPL7, OSBPL8, OSBPL9, OSBPL9P3, OSCAR, OSCP1, OSER1, OSER1-DT, OSGEP, OSGEPL1, OSGEPL1-AS1, OSGIN1, OSGIN2, OSMR, OSR1, OSR2,
OST4, OSTC, OSTCP2, OSTF1, OSTM1, OTOF, OTOP1, OTOP2, OTOP3, OTP, OTUB1, OTUB2, OTUD1, OTUD3, OTUD4, OTUD5, OTUD6B, OTUD6B-AS1, OTUD7A, OTUD7B, OTULIN, OTULIN-DT, OTULINL, OTX1, OTX2,
OVCA2, OVCH2, OVGP1, OVOL1, OVOL1-AS1, OVOL2, OVOS2P, OXA1L, OXA1L-DT, OXCT1, OXCT2P1, OXLD1, OXNAD1, OXR1, OXSM, OXSR1, OXTR, P2RX1, P2RX2, P2RX4, P2RX5, P2RX5-TAX1BP3, P2RX6, P2RX7, P2RY1,
P2RY2, P2RY6, P3H1, P3H2, P3H2-AS1, P3H3, P3H4, P4HA1, P4HA2, P4HA3, P4HB, P4HTM, PA2G4, PAAF1, PABIR1, PABIR2, PABIR3, PABPC1, PABPC1L, PABPC4, PABPC4L, PABPN1, PACC1, PACRG, PACRG-AS1,
PACRG-AS3, PACRGL, PACS1, PACS2, PACSIN1, PACSIN2, PACSIN3, PADI1, PADI2, PADI4, PADI6, PAEP, PAF1, PAFAH1B1, PAFAH1B2, PAFAH1B3, PAFAH2, PAG1, PAGR1, PAH, PAICS, PAIP1, PAIP2, PAIP2B, PAK1,
PAK1IP1, PAK2, PAK4, PAK6-AS1, PALB2, PALD1, PALLD, PALM, PALM2, PALM2AKAP2, PALM3, PALMD, PALS1, PALS2, PAM, PAM16, PAMR1, PAN2, PAN3, PANK1, PANK1-AS1, PANK2, PANK3, PANK4, PANO1,
PANX1, PANX2, PAOX, PAPLN, PAPOLA, PAPOLG, PAPSS1, PAPSS2, PAQR3, PAQR4, PAQR5, PAQR5-DT, PAQR6, PAQR7, PAQR8, PAQR9, PAQR9-AS1, PARAIL, PARD3, PARD3B, PARD6A, PARD6B, PARD6G, PARD6G-AS1, PARG,
PARGP1, PARK7, PARL, PARLP1, PARM1, PARN, PARP1, PARP10, PARP11, PARP12, PARP15, PARP16, PARP2, PARP3, PARP4, PARP6, PARP8, PARP9, PARPBP, PARS2, PART1, PARVA, PARVB, PARVG, PASK,
PATJ, PATL1, PATL1-DT, PATL2, PATZ1, PAWR, PAWRP1, PAX2, PAX3, PAX5, PAX6, PAX7, PAX8, PAX8-AS1, PAX9, PAXBP1, PAXBP1-AS1, PAXIP1, PAXIP1-DT, PBDC1, PBK, PBLD, PBRM1, PBX1, PBX2,
PBX3, PBX4, PBXIP1, PC, PCARE, PCAT19, PCAT7, PCBD1, PCBD2, PCBP1, PCBP1-AS1, PCBP2, PCBP3, PCBP4, PCCA, PCCB, PCDH1, PCDH10, PCDH10-DT, PCDH12, PCDH17, PCDH18, PCDH19, PCDH7, PCDH9,
PCDHAC1, PCDHGA10, PCDHGA3, PCDHGB5, PCDHGC3, PCDHGC5, PCED1A, PCED1B, PCED1B-AS1, PCF11, PCGF1, PCGF2, PCGF3, PCGF3-AS1, PCGF5, PCGF6, PCID2, PCIF1, PCK2, PCLAF, PCLO, PCM1, PCMT1, PCMTD1, PCMTD2,
PCNA, PCNAP4, PCNP, PCNT, PCNX1, PCNX2, PCNX3, PCNX4, PCNX4-DT, PCOLCE, PCOLCE-AS1, PCOLCE2, PCOTH, PCSK1, PCSK1N, PCSK2, PCSK4, PCSK5, PCSK6, PCSK7, PCSK9, PCTP, PCYOX1, PCYOX1L, PCYT1A,
PCYT1B, PCYT2, PDAP1, PDCD1, PDCD10, PDCD11, PDCD2, PDCD2L, PDCD4, PDCD5, PDCD6, PDCD6IP, PDCD7, PDCL, PDCL2, PDCL3, PDCL3P6, PDE11A, PDE1B, PDE1C, PDE2A, PDE2A-AS1, PDE3A, PDE3B, PDE4A,
PDE4B, PDE4C, PDE4D, PDE4D-AS1, PDE4DIP, PDE4DIPP6, PDE5A, PDE6B, PDE6D, PDE6G, PDE7A, PDE7B, PDE7B-AS1, PDE8A, PDE8B, PDE9A, PDE9A-AS1, PDF, PDGFA, PDGFA-DT, PDGFB, PDGFC, PDGFD, PDGFRA, PDGFRB,
PDGFRL, PDHA1, PDHA1P1, PDHB, PDHX, PDIA3, PDIA4, PDIA5, PDIA6, PDIK1L, PDK1, PDK2, PDK3, PDK4, PDLIM1, PDLIM1P4, PDLIM2, PDLIM3, PDLIM4, PDLIM5, PDLIM7, PDP1, PDP2, PDPK1, PDPN,
PDPR, PDPR2P, PDRG1, PDS5A, PDS5B, PDSS1, PDSS2, PDXDC1, PDXDC2P, PDXDC2P-NPIPB14P, PDXK, PDXP, PDXP-DT, PDYN-AS1, PDZD11, PDZD2, PDZD4, PDZD7, PDZD8, PDZD9, PDZK1, PDZK1IP1, PDZRN3, PDZRN4, PEA15,
PEAK1, PEAK3, PEAR1, PEBP4, PEBP4-AS1, PECR, PEDS1, PEDS1-UBE2V1, PEF1, PEG10, PEG13, PELATON, PELI1, PELI2, PELI3, PELO, PELO-AS1, PELP1, PELP1-DT, PEMT, PEPD, PER1, PER2, PER3, PERP,
PES1, PET100, PET117, PEX1, PEX10, PEX11A, PEX11B, PEX11G, PEX12, PEX13, PEX14, PEX16, PEX19, PEX2, PEX26, PEX3, PEX39, PEX5, PEX6, PEX7, PFAS, PFDN1, PFDN2, PFDN4, PFDN5,
PFDN6, PFKFB2, PFKFB3, PFKFB3-AS1, PFKFB4, PFKL, PFKM, PFKP, PFN1, PFN2, PFN4, PGAM1, PGAM1P13, PGAM4, PGAM5, PGAP1, PGAP2, PGAP3, PGAP4, PGBD1, PGBD2, PGBD4, PGBD5, PGCKA1, PGD,
PGF, PGGHG, PGGT1B, PGK1, PGLS, PGLS-DT, PGLYRP4, PGM1, PGM2, PGM2L1, PGM3, PGM5, PGM5P2, PGM5P3-AS1, PGP, PGPEP1, PGR, PGRMC1, PGRMC2, PGS1, PHACTR1, PHACTR2, PHACTR4, PHAF1, PHAX,
PHB1, PHB2, PHC1, PHC2, PHC3, PHETA1, PHETA2, PHF1, PHF10, PHF11, PHF12, PHF13, PHF14, PHF19, PHF2, PHF20, PHF20L1, PHF21A, PHF21B, PHF23, PHF24, PHF3, PHF5A, PHF6, PHF7,
PHF8, PHGDH, PHIP, PHKA1, PHKA2, PHKB, PHKG2, PHLDA1, PHLDA1-AS1, PHLDA2, PHLDA3, PHLDB1, PHLDB2, PHLDB3, PHLPP1, PHLPP2, PHOSPHO1, PHOSPHO2, PHPT1, PHRF1, PHTF1, PHTF2, PHYH, PHYHD1, PHYHIP,
PHYHIPL, PHYKPL, PI16, PI3, PI4K2A, PI4K2B, PI4KA, PI4KAP1, PI4KB, PIANP, PIAS1, PIAS2, PIAS3, PIAS4, PIBF1, PICALM, PICART1, PICK1, PICSAR, PIDD1, PIERCE1, PIERCE2, PIEZO1, PIEZO1-AS1, PIEZO2,
PIF1, PIGA, PIGB, PIGBOS1, PIGC, PIGF, PIGG, PIGH, PIGK, PIGL, PIGM, PIGN, PIGO, PIGO-AS1, PIGP, PIGQ, PIGS, PIGT, PIGU, PIGV, PIGW, PIGX, PIGZ, PIH1D1, PIH1D2,
PIK3AP1, PIK3C2A, PIK3C2B, PIK3C2G, PIK3CA, PIK3CA-DT, PIK3CD, PIK3CD-AS1, PIK3CD-AS2, PIK3IP1, PIK3R1, PIK3R2, PIK3R3, PIK3R4, PIK3R5, PIK3R5-DT, PIKFYVE, PILRA, PIM1, PIM2, PIM3, PIMREG, PIN1, PIN1-DT, PIN4,
PINK1, PINLYP, PINX1, PIP4K2A, PIP4K2B, PIP4K2C, PIP4P1, PIP4P2, PIP5K1A, PIP5K1B, PIP5K1C, PIP5KL1, PIPOX, PIR, PIRAT1, PISD, PITHD1, PITPNA, PITPNA-AS1, PITPNB, PITPNC1, PITPNM1, PITPNM2, PITPNM2-AS1, PITPNM3,
PITRM1, PITX1, PITX1-AS1, PITX2, PITX3, PIWIL1, PIWIL2, PIWIL4, PIWIL4-AS1, PJA1, PJA2, PJVK, PKD1, PKD1-AS1, PKD1L2, PKD1P6, PKD2, PKD2L2, PKDCC, PKHD1, PKHD1L1, PKIA, PKIB, PKIG, PKM,
PKMYT1, PKN1, PKN2, PKN2-AS1, PKN3, PKNOX1, PKNOX2, PKNOX2-DT, PKP1, PKP2, PKP3, PKP4, PKP4-AS1, PLA2G12A, PLA2G15, PLA2G2C, PLA2G2F, PLA2G3, PLA2G4A, PLA2G4B, PLA2G4C, PLA2G4D, PLA2G4E, PLA2G4E-AS1, PLA2G4F,
PLA2G6, PLA2R1, PLAA, PLAAT1, PLAAT3, PLAAT4, PLAAT5, PLAC8, PLAC9, PLAC9P1, PLAG1, PLAGL1, PLAGL2, PLAT, PLAU, PLAUR, PLB1, PLBD1, PLBD1-AS1, PLBD2, PLCB2, PLCB3, PLCB4, PLCD1, PLCD3,
PLCD4, PLCE1-AS2, PLCG1, PLCG1-AS1, PLCH1, PLCH2, PLCL1, PLCL2, PLCXD1, PLCXD2, PLCXD3, PLCZ1, PLD1, PLD2, PLD3, PLD4, PLD5, PLD6, PLEC, PLEK2, PLEKHA1, PLEKHA2, PLEKHA3, PLEKHA4, PLEKHA5,
PLEKHA6, PLEKHA7, PLEKHA8, PLEKHA8P1, PLEKHB1, PLEKHB2, PLEKHD1, PLEKHF1, PLEKHF2, PLEKHG1, PLEKHG2, PLEKHG3, PLEKHG4, PLEKHG4B, PLEKHG5, PLEKHG6, PLEKHH1, PLEKHH2, PLEKHH3, PLEKHJ1, PLEKHM1, PLEKHM1P1, PLEKHM2, PLEKHM3, PLEKHN1,
PLEKHO1, PLEKHO2, PLGRKT, PLIN1, PLIN2, PLIN3, PLIN5, PLK1, PLK2, PLK3, PLK4, PLK5, PLLP, PLOD1, PLOD2, PLOD3, PLP1, PLP2, PLPBP, PLPP1, PLPP2, PLPP3, PLPP4, PLPP5, PLPP6,
PLPPR1, PLPPR2, PLPPR4, PLPPR5, PLRG1, PLS1, PLS3, PLSCR1, PLSCR2, PLSCR3, PLSCR4, PLTP, PLXDC1, PLXDC2, PLXNA1, PLXNA2, PLXNA3, PLXNA4, PLXNB1, PLXNB2, PLXNB3, PLXNC1, PLXND1, PM20D1, PM20D2,
PMAIP1, PMEL, PMEPA1, PMF1, PMF1-BGLAP, PML, PMM1, PMP22, PMPCA, PMPCB, PMS1, PMS2, PMS2CL, PMS2P3, PMS2P4, PMVK, PNCK, PNISR, PNKD, PNKP, PNLIPRP3, PNMA1, PNMA2, PNMA8A, PNMA8B,
PNMA8C, PNMT, PNN, PNO1, PNP, PNPLA1, PNPLA2, PNPLA3, PNPLA4, PNPLA6, PNPLA7, PNPLA8, PNPO, PNPT1, PNRC1, PNRC1-DT, PNRC2, POC1A, POC1B-GALNT4, POC5, PODN, PODNL1, PODXL, POF1B, POFUT1,
POFUT2, POFUT3, POFUT4, POGK, POGLUT1, POGLUT3, POGZ, POLA1, POLA2, POLB, POLD1, POLD2, POLD3, POLD4, POLDIP2, POLDIP3, POLE, POLE2, POLE3, POLE4, POLG, POLG-DT, POLG2, POLH, POLK,
POLL, POLM, POLN, POLQ, POLR1A, POLR1B, POLR1C, POLR1E, POLR1F, POLR1G, POLR1H, POLR1HASP, POLR2B, POLR2C, POLR2D, POLR2E, POLR2F, POLR2F-AS1, POLR2G, POLR2H, POLR2I, POLR2J3-UPK3BL2, POLR2J4, POLR2K, POLR2L,
POLR2LP1, POLR2M, POLR3A, POLR3B, POLR3C, POLR3D, POLR3E, POLR3F, POLR3G, POLR3GL, POLR3H, POLRMT, POLRMTP2, POM121, POM121C, POM121L2, POMGNT1, POMGNT2, POMK, POMP, POMT1, POMT2, PON2, PON3, POP1,
POP4, POP5, POP7, POPDC1, POPDC1-AS1, POPDC2, POPDC3, POR, PORCN, POT1, POU2AF1, POU2AF3, POU2F1, POU2F2, POU2F3, POU3F1, POU3F2, POU5F1, POU6F1, POU6F2, PPA1, PPA2, PPAN, PPAN-P2RY11, PPARA,
PPARD, PPARG, PPARGC1A, PPARGC1B, PPAT, PPCDC, PPCS, PPDPF, PPEF1, PPEF2, PPFIA1, PPFIA2, PPFIA3, PPFIA4, PPFIBP1, PPFIBP2, PPHLN1, PPIA, PPIAP30, PPIAP46, PPIB, PPIC, PPID, PPIE, PPIEL

Factor: KLF4 (KLF transcription factor 4)
